# intracerebral hemorrhage

Organism: Homo sapiens
Source: GenCC gene-disease validity submissions

Genes (1):
- ACE (angiotensin I converting enzyme): limited (unknown, Ambry Genetics)

Identifier: MONDO:0013792
